# positive regulation of cell migration

Organism: Danio rerio
Source: Gene Ontology annotations
Aspect: biological process
Evidence codes: IBA biological aspect of ancestor; IEA electronic annotation; IGI genetic interaction; IMP mutant phenotype; ISS sequence or structural similarity

Any process that activates or increases the frequency, rate or extent of cell migration.

Genes annotated directly (4):
- fgf3 (fibroblast growth factor 3): acts upstream of or within, IGI with ZFIN:ZDB-GENO-980202-822 PMID:15509770
- fgf8a (fibroblast growth factor 8a): acts upstream of or within, IGI with fgf3 PMID:15509770
- f3b (coagulation factor III, tissue factor b): involved in, IEA
- s1pr1 (sphingosine-1-phosphate receptor 1): acts upstream of or within, IGI with ZFIN:ZDB-MRPHLNO-070911-3, ZFIN:ZDB-MRPHLNO-081222-1 PMID:18701549; IMP PMID:18701549

Genes annotated directly: involved in, IBA (37):
- arhgef39 (Rho guanine nucleotide exchange factor 39)
- ccl33.3 (chemokine (C-C motif) ligand 33, duplicate 3)
- ccl39.2 (chemokine (C-C motif) ligand 39, duplicate 2)
- ccn1 (cellular communication network factor 1)
- ccn1l2 (cellular communication network factor 1, like 2)
- csf1ra (colony stimulating factor 1 receptor, a)
- csf1rb (colony stimulating factor 1 receptor, b)
- flt4 (fms related receptor tyrosine kinase 4)
- kdr (kinase insert domain receptor (a type III receptor tyrosine kinase))
- kdrl (kinase insert domain receptor like)
- kita (KIT proto-oncogene, receptor tyrosine kinase a)
- kitb (KIT proto-oncogene, receptor tyrosine kinase b)
- pdgfaa (platelet-derived growth factor alpha polypeptide a)
- pdgfbb (platelet derived growth factor subunit Bb)
- pdgfc (platelet derived growth factor c)
- ptk2ba (protein tyrosine kinase 2 beta, a)
- sack1ha (scaffolding CK1 anchoring protein Ha)
- sack1hb (scaffolding CK1 anchoring protein Hb)
- sema3aa (sema domain, immunoglobulin domain (Ig), short basic domain, secreted, (semaphorin) 3Aa)
- sema3ab (sema domain, immunoglobulin domain (Ig), short basic domain, secreted, (semaphorin) 3Ab)
- sema3b (sema domain, immunoglobulin domain (Ig), short basic domain, secreted, (semaphorin) 3B)
- sema3c (sema domain, immunoglobulin domain (Ig), short basic domain, secreted, (semaphorin) 3C)
- sema3d (sema domain, immunoglobulin domain (Ig), short basic domain, secreted, (semaphorin) 3D)
- sema3e (sema domain, immunoglobulin domain (Ig), short basic domain, secreted, (semaphorin) 3E)
- sema4aa (sema domain, immunoglobulin domain (Ig), transmembrane domain (TM) and short cytoplasmic domain, (semaphorin) 4Aa)
- sema4ab (sema domain, immunoglobulin domain (Ig), transmembrane domain (TM) and short cytoplasmic domain, (semaphorin) 4Ab)
- sema4d (sema domain, immunoglobulin domain (Ig), transmembrane domain (TM) and short cytoplasmic domain, (semaphorin) 4D)
- sema4e (semaphorin 4e)
- sema4f (sema domain, immunoglobulin domain (Ig), transmembrane domain (TM) and short cytoplasmic domain, (semaphorin) 4F)
- sema4gb (sema domain, immunoglobulin domain (Ig), transmembrane domain (TM) and short cytoplasmic domain, (semaphorin) 4Gb)
- sema5a (sema domain, seven thrombospondin repeats (type 1 and type 1-like), transmembrane domain (TM) and short cytoplasmic domain, (semaphorin) 5A)
- sema5ba (sema domain, seven thrombospondin repeats (type 1 and type 1-like), transmembrane domain (TM) and short cytoplasmic domain, (semaphorin) 5Ba)
- sema6d (semaphorin 6D)
- sema7a (semaphorin 7A (JohnMiltonHagen blood group))
- si:ch211-113g11.6 (si:ch211-113g11.6)
- si:ch211-167j9.5 (si:ch211-167j9.5)
- si:dkey-49n23.1 (si:dkey-49n23.1)

Genes annotated directly: involved in, ISS (4):
- elp5 (elongator acetyltransferase complex subunit 5)
- elp6 (elongator acetyltransferase complex subunit 6)
- fgf1a (fibroblast growth factor 1a)
- znf703 (zinc finger protein 703)

Further genes annotated to more specific terms (31):
- shtn1 (shootin 1)
- tmem201 (transmembrane protein 201)
- nsmfb (NMDA receptor synaptonuclear signaling and neuronal migration factor b)
- akt3b (AKT serine/threonine kinase 3b)
- zgc:153759 (zgc:153759)
- stk39 (serine threonine kinase 39)
- vegfaa (vascular endothelial growth factor Aa)
- asap1b (ArfGAP with SH3 domain, ankyrin repeat and PH domain 1b)
- nrp1a (neuropilin 1a)
- si:rp71-17i16.5 (si:rp71-17i16.5)
- apela (apelin receptor early endogenous ligand)
- asap1a (ArfGAP with SH3 domain, ankyrin repeat and PH domain 1a)
- srpx2 (sushi-repeat containing protein X-linked 2)
- dock8 (dedicator of cytokinesis 8)
- gnb1a (G protein subunit beta 1a)
- syk (spleen tyrosine kinase)
- abl1 (ABL proto-oncogene 1, non-receptor tyrosine kinase)
- egfl6 (EGF like domain multiple 6)
- adam8b (ADAM metallopeptidase domain 8b)
- pik3cg (phosphatidylinositol-4,5-bisphosphate 3-kinase, catalytic subunit gamma)
- mt2 (metallothionein 2)
- ripor2 (RHO family interacting cell polarization regulator 2)
- npas4l (neuronal PAS domain protein 4 like)
- pdgfrb (platelet-derived growth factor receptor, beta polypeptide)
- gata3 (GATA binding protein 3)
- ltb4r2a (leukotriene B4 receptor 2a)
- tek (TEK tyrosine kinase, endothelial)
- lta (lymphotoxin alpha (TNF superfamily, member 1))
- il6r (interleukin 6 receptor)
- c3a.1 (complement C3a, tandem duplicate 1)
- plvapb (plasmalemma vesicle associated protein b)

Identifier: GO:0030335
Synonyms: up regulation of cell migration; up-regulation of cell migration; upregulation of cell migration
Parent terms: is a regulation of cell migration; is a positive regulation of cell motility
Regulates: positively regulates cell migration
Child terms with annotated genes: positive regulation of leukocyte migration (15); positive regulation of endothelial cell migration (11); positive regulation of smooth muscle cell migration (1); positive regulation of trophoblast cell migration (1); positive regulation of hematopoietic stem cell migration (1); positive regulation of neuron migration (3)
